Organism: Homo sapiens
Source: miEAA, GO Annotations indirect mature

microRNAs (842):
hsa-miR-8485, hsa-miR-3908, hsa-miR-6514-5p, hsa-miR-4324, hsa-miR-1909-5p, hsa-miR-548g-5p, hsa-miR-1271-3p, hsa-miR-6074, hsa-miR-519c-3p, hsa-miR-126-5p, hsa-miR-183-5p, hsa-miR-4646-5p, hsa-miR-3929, hsa-miR-3150b-5p, hsa-miR-3122, hsa-miR-3659, hsa-miR-3680-3p, hsa-miR-4701-5p, hsa-miR-6791-3p, hsa-miR-496, hsa-miR-2682-3p, hsa-miR-3127-3p, hsa-miR-331-5p, hsa-miR-4731-5p, hsa-miR-3622b-3p,
hsa-miR-3136-5p, hsa-miR-503-5p, hsa-miR-19b-3p, hsa-miR-214-3p, hsa-miR-519b-3p, hsa-miR-15b-5p, hsa-miR-643, hsa-miR-495-3p, hsa-miR-6502-5p, hsa-miR-766-3p, hsa-miR-6823-5p, hsa-miR-6715b-5p, hsa-miR-450b-5p, hsa-miR-6817-3p, hsa-miR-6856-5p, hsa-miR-5572, hsa-miR-335-5p, hsa-miR-3909, hsa-miR-19a-5p, hsa-miR-942-5p, hsa-miR-384, hsa-miR-192-3p, hsa-miR-642b-3p, hsa-miR-651-3p, hsa-miR-4712-3p,
hsa-miR-20a-5p, hsa-miR-5700, hsa-miR-205-3p, hsa-miR-374b-3p, hsa-miR-3689b-3p, hsa-miR-6785-5p, hsa-miR-4438, hsa-miR-548v, hsa-miR-6756-5p, hsa-miR-6764-5p, hsa-miR-365a-5p, hsa-miR-939-3p, hsa-miR-93-3p, hsa-miR-18b-3p, hsa-miR-153-5p, hsa-miR-3146, hsa-miR-6871-5p, hsa-miR-6511a-5p, hsa-miR-1197, hsa-miR-548ac, hsa-miR-30b-5p, hsa-miR-6894-5p, hsa-miR-4782-5p, hsa-miR-455-3p, hsa-miR-361-5p,
hsa-miR-6868-3p, hsa-miR-5584-5p, hsa-miR-5100, hsa-miR-141-5p, hsa-miR-218-2-3p, hsa-miR-98-5p, hsa-miR-660-3p, hsa-miR-34c-3p, hsa-miR-6885-3p, hsa-miR-144-3p, hsa-miR-4777-3p, hsa-miR-3151-5p, hsa-miR-154-5p, hsa-miR-6729-5p, hsa-miR-4430, hsa-miR-6810-5p, hsa-miR-3689f, hsa-miR-2681-5p, hsa-miR-3614-5p, hsa-miR-7107-5p, hsa-miR-2115-3p, hsa-miR-6888-3p, hsa-miR-30d-3p, hsa-miR-4786-5p, hsa-miR-6501-3p,
hsa-miR-4704-3p, hsa-miR-155-5p, hsa-miR-365a-3p, hsa-miR-5583-3p, hsa-miR-7151-5p, hsa-miR-6839-5p, hsa-miR-450a-1-3p, hsa-miR-3616-5p, hsa-miR-4651, hsa-miR-1321, hsa-miR-5004-5p, hsa-miR-6850-3p, hsa-miR-3065-3p, hsa-miR-588, hsa-miR-4646-3p, hsa-miR-1827, hsa-miR-518a-5p, hsa-miR-6892-3p, hsa-miR-3689a-3p, hsa-miR-6728-3p, hsa-miR-497-5p, hsa-miR-31-3p, hsa-miR-221-3p, hsa-miR-6772-3p, hsa-miR-302e,
hsa-miR-216b-5p, hsa-miR-3944-5p, hsa-miR-373-3p, hsa-miR-19b-1-5p, hsa-miR-6824-3p, hsa-miR-1255b-5p, hsa-miR-3188, hsa-miR-204-3p, hsa-miR-6727-3p, hsa-miR-6752-5p, hsa-miR-3179, hsa-miR-92a-3p, hsa-miR-762, hsa-miR-6828-5p, hsa-miR-421, hsa-miR-548c-3p, hsa-miR-7845-5p, hsa-miR-33a-5p, hsa-miR-3686, hsa-miR-3679-3p, hsa-miR-4658, hsa-miR-142-3p, hsa-miR-4668-3p, hsa-miR-3942-5p, hsa-miR-6882-5p,
hsa-miR-3144-5p, hsa-miR-6079, hsa-miR-629-3p, hsa-miR-6739-3p, hsa-miR-6745, hsa-miR-623, hsa-miR-6781-3p, hsa-miR-1306-5p, hsa-miR-137-3p, hsa-miR-1200, hsa-miR-30a-3p, hsa-miR-887-5p, hsa-miR-4443, hsa-miR-6754-5p, hsa-miR-7-1-3p, hsa-miR-27a-3p, hsa-miR-342-3p, hsa-miR-6083, hsa-miR-200a-3p, hsa-miR-5588-3p, hsa-miR-29c-3p, hsa-miR-214-5p, hsa-miR-410-5p, hsa-miR-4652-5p, hsa-miR-561-3p,
hsa-miR-608, hsa-miR-29a-3p, hsa-miR-6809-3p, hsa-miR-512-3p, hsa-miR-4766-3p, hsa-miR-6842-5p, hsa-miR-7106-5p, hsa-miR-27b-3p, hsa-miR-4275, hsa-miR-6778-3p, hsa-miR-4800-5p, hsa-miR-567, hsa-miR-520b-3p, hsa-miR-32-5p, hsa-miR-2116-5p, hsa-miR-636, hsa-miR-6751-5p, hsa-miR-7851-3p, hsa-miR-6733-5p, hsa-miR-323a-3p, hsa-miR-6500-3p, hsa-miR-6812-3p, hsa-miR-149-3p, hsa-miR-6744-5p, hsa-miR-638,
hsa-miR-4775, hsa-miR-5706, hsa-miR-6736-3p, hsa-miR-593-3p, hsa-miR-149-5p, hsa-miR-502-5p, hsa-miR-9500, hsa-miR-6844, hsa-miR-4323, hsa-miR-4470, hsa-miR-6499-3p, hsa-miR-6513-3p, hsa-miR-7856-5p, hsa-miR-5006-3p, hsa-miR-4518, hsa-miR-4695-5p, hsa-miR-7850-5p, hsa-miR-451b, hsa-miR-3145-5p, hsa-miR-1976, hsa-miR-3910, hsa-miR-454-3p, hsa-miR-8071, hsa-miR-203b-3p, hsa-miR-3664-3p,
hsa-miR-129-5p, hsa-miR-223-5p, hsa-miR-33b-3p, hsa-miR-6829-3p, hsa-miR-3157-3p, hsa-miR-5698, hsa-miR-3194-5p, hsa-miR-412-3p, hsa-miR-510-3p, hsa-miR-3977, hsa-miR-7151-3p, hsa-miR-204-5p, hsa-miR-2467-5p, hsa-miR-4739, hsa-miR-106a-3p, hsa-miR-6825-5p, hsa-miR-106b-5p, hsa-miR-26b-5p, hsa-miR-6813-3p, hsa-miR-944, hsa-miR-4524b-5p, hsa-miR-548aw, hsa-miR-4503, hsa-miR-4252, hsa-miR-375-3p,
hsa-miR-6728-5p, hsa-miR-504-3p, hsa-miR-326, hsa-miR-125b-5p, hsa-miR-1234-3p, hsa-miR-424-5p, hsa-miR-5591-3p, hsa-miR-3127-5p, hsa-miR-625-3p, hsa-miR-3120-5p, hsa-miR-1248, hsa-miR-3200-3p, hsa-miR-937-5p, hsa-miR-26a-5p, hsa-miR-1260b, hsa-miR-922, hsa-miR-6088, hsa-miR-527, hsa-miR-3199, hsa-miR-1-3p, hsa-miR-5702, hsa-miR-519d-3p, hsa-miR-99b-3p, hsa-miR-4433b-5p, hsa-miR-3191-5p,
hsa-miR-34b-3p, hsa-miR-1915-3p, hsa-miR-1253, hsa-miR-6836-3p, hsa-miR-4498, hsa-miR-3198, hsa-miR-518c-5p, hsa-miR-548s, hsa-miR-6891-3p, hsa-miR-744-3p, hsa-miR-4801, hsa-miR-548x-5p, hsa-miR-1468-3p, hsa-miR-4700-5p, hsa-miR-6768-3p, hsa-miR-376a-3p, hsa-miR-676-5p, hsa-miR-4325, hsa-miR-5582-3p, hsa-miR-186-3p, hsa-miR-3135b, hsa-miR-5009-3p, hsa-miR-150-5p, hsa-miR-148b-3p, hsa-miR-192-5p,
hsa-miR-297, hsa-miR-363-3p, hsa-miR-3153, hsa-miR-222-3p, hsa-miR-376b-3p, hsa-miR-3675-3p, hsa-miR-512-5p, hsa-miR-152-3p, hsa-miR-3150a-5p, hsa-miR-2053, hsa-miR-4756-5p, hsa-miR-365b-5p, hsa-miR-3190-5p, hsa-miR-4314, hsa-miR-3161, hsa-miR-1226-3p, hsa-miR-3617-5p, hsa-miR-6780b-5p, hsa-miR-644a, hsa-miR-30a-5p, hsa-miR-7110-3p, hsa-miR-30e-5p, hsa-miR-1247-3p, hsa-miR-1250-3p, hsa-miR-7156-5p,
hsa-miR-6780a-5p, hsa-miR-4307, hsa-miR-34a-5p, hsa-miR-6849-3p, hsa-miR-6072, hsa-miR-10b-3p, hsa-miR-6837-3p, hsa-miR-498-5p, hsa-miR-1305, hsa-miR-6834-5p, hsa-miR-6782-5p, hsa-miR-4525, hsa-miR-4446-5p, hsa-miR-6840-3p, hsa-miR-4271, hsa-miR-4722-3p, hsa-miR-6845-3p, hsa-miR-568, hsa-miR-5699-5p, hsa-miR-3714, hsa-miR-3924, hsa-miR-576-3p, hsa-miR-4447, hsa-miR-4475, hsa-miR-6870-5p,
hsa-miR-8054, hsa-miR-4492, hsa-miR-193b-3p, hsa-miR-1266-5p, hsa-miR-4477a, hsa-miR-6747-3p, hsa-miR-1273h-5p, hsa-miR-7106-3p, hsa-miR-330-5p, hsa-miR-136-5p, hsa-miR-4261, hsa-miR-7111-3p, hsa-miR-6852-5p, hsa-miR-622, hsa-miR-711, hsa-miR-3121-3p, hsa-miR-95-5p, hsa-miR-1202, hsa-miR-646, hsa-miR-130b-3p, hsa-miR-4699-3p, hsa-miR-619-5p, hsa-miR-5690, hsa-miR-4652-3p, hsa-miR-1251-3p,
hsa-miR-484, hsa-miR-6893-5p, hsa-miR-4723-5p, hsa-miR-576-5p, hsa-miR-506-3p, hsa-miR-3689a-5p, hsa-miR-125a-5p, hsa-miR-378j, hsa-miR-6847-5p, hsa-miR-4665-5p, hsa-miR-627-5p, hsa-miR-4738-5p, hsa-miR-548at-3p, hsa-miR-3124-3p, hsa-miR-548k, hsa-miR-5571-5p, hsa-miR-3619-3p, hsa-miR-139-5p, hsa-miR-140-5p, hsa-miR-7159-3p, hsa-miR-4477b, hsa-miR-1245a, hsa-miR-3192-5p, hsa-miR-8052, hsa-miR-516a-3p,
hsa-miR-298, hsa-miR-6855-3p, hsa-miR-1275, hsa-miR-2277-3p, hsa-miR-4688, hsa-miR-942-3p, hsa-miR-302c-3p, hsa-miR-410-3p, hsa-miR-320b, hsa-miR-4667-5p, hsa-miR-578, hsa-miR-4666a-5p, hsa-miR-627-3p, hsa-miR-4311, hsa-miR-4478, hsa-miR-5089-5p, hsa-miR-3919, hsa-miR-302b-3p, hsa-miR-584-5p, hsa-miR-8089, hsa-miR-193a-3p, hsa-miR-140-3p, hsa-miR-141-3p, hsa-miR-340-5p, hsa-miR-92b-5p,
hsa-miR-17-5p, hsa-miR-6752-3p, hsa-miR-4687-5p, hsa-miR-507, hsa-miR-5193, hsa-miR-7152-5p, hsa-miR-1237-3p, hsa-miR-6734-5p, hsa-miR-544b, hsa-miR-3137, hsa-miR-383-3p, hsa-miR-664b-3p, hsa-miR-1299, hsa-miR-1244, hsa-miR-5585-3p, hsa-miR-148a-5p, hsa-miR-6077, hsa-miR-365b-3p, hsa-miR-671-5p, hsa-miR-4473, hsa-miR-590-3p, hsa-miR-219a-2-3p, hsa-miR-4726-3p, hsa-miR-4520-5p, hsa-miR-4668-5p,
hsa-miR-148a-3p, hsa-miR-132-3p, hsa-miR-19a-3p, hsa-miR-6847-3p, hsa-miR-4486, hsa-miR-6507-3p, hsa-miR-1226-5p, hsa-miR-122-5p, hsa-miR-29b-3p, hsa-miR-490-3p, hsa-miR-663a, hsa-miR-4693-3p, hsa-miR-4469, hsa-miR-4756-3p, hsa-miR-6867-3p, hsa-miR-323b-5p, hsa-miR-19b-2-5p, hsa-miR-8079, hsa-miR-6869-5p, hsa-miR-5093, hsa-miR-24-3p, hsa-miR-8087, hsa-miR-4761-3p, hsa-miR-6804-5p, hsa-miR-6864-3p,
hsa-miR-758-5p, hsa-miR-6509-5p, hsa-miR-4649-3p, hsa-miR-670-5p, hsa-miR-4714-3p, hsa-miR-520e-3p, hsa-miR-92a-2-5p, hsa-miR-6779-5p, hsa-miR-875-3p, hsa-miR-3186-5p, hsa-miR-6764-3p, hsa-miR-579-3p, hsa-miR-18a-5p, hsa-miR-6852-3p, hsa-miR-4723-3p, hsa-miR-33b-5p, hsa-miR-3658, hsa-miR-5681a, hsa-miR-548f-3p, hsa-miR-526b-5p, hsa-miR-378a-3p, hsa-miR-3975, hsa-miR-211-3p, hsa-miR-4489, hsa-miR-550b-2-5p,
hsa-miR-6811-3p, hsa-miR-2276-5p, hsa-miR-520c-3p, hsa-miR-1297, hsa-miR-30c-5p, hsa-miR-6743-5p, hsa-miR-4540, hsa-miR-1295b-3p, hsa-miR-185-3p, hsa-miR-548as-3p, hsa-miR-9-5p, hsa-miR-5571-3p, hsa-miR-6086, hsa-miR-4731-3p, hsa-miR-548e-5p, hsa-miR-552-5p, hsa-miR-7159-5p, hsa-miR-302a-3p, hsa-miR-591, hsa-miR-4755-5p, hsa-miR-4778-5p, hsa-miR-107, hsa-miR-4260, hsa-miR-3941, hsa-miR-2052,
hsa-miR-574-5p, hsa-miR-4667-3p, hsa-miR-6516-5p, hsa-miR-4418, hsa-miR-4770, hsa-miR-7-5p, hsa-miR-6835-5p, hsa-miR-505-3p, hsa-miR-509-5p, hsa-miR-3177-3p, hsa-miR-8082, hsa-miR-6504-3p, hsa-miR-486-3p, hsa-miR-6720-5p, hsa-miR-130a-3p, hsa-miR-30c-1-3p, hsa-miR-4666b, hsa-miR-548e-3p, hsa-miR-660-5p, hsa-miR-4537, hsa-miR-892c-5p, hsa-miR-4708-5p, hsa-miR-129-1-3p, hsa-miR-4735-5p, hsa-miR-130b-5p,
hsa-miR-500a-3p, hsa-miR-4283, hsa-miR-6512-5p, hsa-miR-759, hsa-miR-1282, hsa-miR-450a-2-3p, hsa-miR-4326, hsa-miR-5001-5p, hsa-miR-4793-3p, hsa-miR-3672, hsa-miR-450b-3p, hsa-miR-6777-3p, hsa-miR-20a-3p, hsa-miR-548z, hsa-miR-1227-3p, hsa-miR-5010-5p, hsa-miR-106b-3p, hsa-miR-3613-3p, hsa-miR-6770-5p, hsa-miR-3121-5p, hsa-miR-125b-2-3p, hsa-miR-101-3p, hsa-miR-564, hsa-miR-603, hsa-miR-1256,
hsa-miR-6765-3p, hsa-miR-129-2-3p, hsa-miR-605-3p, hsa-miR-3620-3p, hsa-miR-324-3p, hsa-miR-6758-5p, hsa-miR-1249-5p, hsa-miR-767-5p, hsa-miR-641, hsa-miR-3652, hsa-miR-3913-5p, hsa-miR-17-3p, hsa-miR-3130-3p, hsa-miR-6832-3p, hsa-miR-6758-3p, hsa-miR-4439, hsa-miR-940, hsa-miR-374a-5p, hsa-miR-548f-5p, hsa-miR-516b-3p, hsa-miR-10a-5p, hsa-miR-550a-5p, hsa-miR-4721, hsa-miR-7703, hsa-miR-6756-3p,
hsa-miR-7111-5p, hsa-miR-362-3p, hsa-miR-7110-5p, hsa-miR-3973, hsa-miR-7-2-3p, hsa-miR-363-5p, hsa-miR-143-3p, hsa-miR-25-5p, hsa-miR-548ay-3p, hsa-miR-6792-5p, hsa-miR-4696, hsa-miR-367-5p, hsa-miR-485-5p, hsa-miR-20b-5p, hsa-miR-6803-5p, hsa-miR-8081, hsa-miR-4273, hsa-miR-302d-3p, hsa-miR-658, hsa-miR-4289, hsa-miR-5582-5p, hsa-miR-2355-3p, hsa-miR-3648, hsa-miR-516b-5p, hsa-miR-195-5p,
hsa-miR-3611, hsa-miR-22-3p, hsa-miR-494-5p, hsa-miR-642a-3p, hsa-miR-6754-3p, hsa-miR-676-3p, hsa-miR-3191-3p, hsa-miR-23b-3p, hsa-miR-3183, hsa-miR-6771-3p, hsa-miR-665, hsa-miR-4465, hsa-miR-211-5p, hsa-miR-744-5p, hsa-miR-520d-3p, hsa-miR-3689e, hsa-miR-4534, hsa-miR-6869-3p, hsa-miR-3677-3p, hsa-miR-548p, hsa-miR-4257, hsa-miR-216b-3p, hsa-miR-103a-3p, hsa-miR-3688-3p, hsa-miR-583,
hsa-miR-196a-5p, hsa-miR-4433a-3p, hsa-miR-548av-3p, hsa-miR-5688, hsa-miR-6739-5p, hsa-miR-4649-5p, hsa-miR-1470, hsa-miR-5186, hsa-miR-1914-5p, hsa-miR-16-5p, hsa-miR-30e-3p, hsa-miR-6506-5p, hsa-miR-6514-3p, hsa-miR-6783-5p, hsa-miR-1277-5p, hsa-miR-5589-5p, hsa-miR-548b-3p, hsa-miR-4263, hsa-miR-3666, hsa-miR-3612, hsa-miR-4795-5p, hsa-miR-4728-5p, hsa-miR-653-5p, hsa-miR-548ar-3p, hsa-miR-642a-5p,
hsa-miR-6769b-3p, hsa-miR-548d-3p, hsa-miR-1910-3p, hsa-miR-4684-5p, hsa-miR-4309, hsa-miR-21-5p, hsa-miR-4423-5p, hsa-miR-6808-5p, hsa-miR-3065-5p, hsa-miR-4639-3p, hsa-miR-6857-3p, hsa-miR-3145-3p, hsa-miR-2115-5p, hsa-miR-4295, hsa-miR-4768-3p, hsa-miR-6788-5p, hsa-miR-637, hsa-miR-6799-5p, hsa-miR-143-5p, hsa-miR-432-5p, hsa-miR-22-5p, hsa-miR-374b-5p, hsa-miR-4682, hsa-miR-2110, hsa-miR-8064,
hsa-miR-5011-5p, hsa-miR-7109-5p, hsa-miR-190a-3p, hsa-miR-4653-3p, hsa-miR-501-5p, hsa-miR-7162-5p, hsa-miR-215-5p, hsa-miR-4441, hsa-miR-4753-5p, hsa-miR-6757-3p, hsa-miR-4272, hsa-miR-625-5p, hsa-miR-4282, hsa-miR-6872-3p, hsa-miR-4713-3p, hsa-miR-6867-5p, hsa-miR-3074-5p, hsa-miR-425-5p, hsa-miR-6884-5p, hsa-miR-4703-5p, hsa-miR-6818-3p, hsa-miR-4725-3p, hsa-miR-34c-5p, hsa-miR-877-5p, hsa-miR-4804-3p,
hsa-miR-3689c, hsa-miR-661, hsa-miR-6866-3p, hsa-miR-3616-3p, hsa-miR-3926, hsa-miR-4287, hsa-miR-550a-3-5p, hsa-miR-6766-5p, hsa-miR-378a-5p, hsa-miR-301b-3p, hsa-miR-20b-3p, hsa-miR-4482-3p, hsa-miR-10a-3p, hsa-miR-4694-3p, hsa-miR-6128, hsa-miR-599, hsa-miR-5697, hsa-miR-548az-3p, hsa-miR-3148, hsa-miR-4722-5p, hsa-miR-4279, hsa-miR-6769a-3p, hsa-miR-30d-5p, hsa-miR-7855-5p, hsa-miR-6789-3p,
hsa-miR-30c-2-3p, hsa-miR-890, hsa-miR-4677-5p, hsa-miR-6515-5p, hsa-miR-508-5p, hsa-miR-218-5p, hsa-miR-520f-3p, hsa-miR-769-3p, hsa-miR-4511, hsa-miR-367-3p, hsa-miR-551b-5p, hsa-miR-6513-5p, hsa-miR-10b-5p, hsa-miR-5692a, hsa-miR-4472, hsa-miR-483-3p, hsa-miR-6797-5p, hsa-miR-30b-3p, hsa-miR-3655, hsa-miR-3154, hsa-miR-6501-5p, hsa-miR-6883-5p, hsa-miR-5696, hsa-miR-4269, hsa-miR-219b-3p,
hsa-miR-3922-5p, hsa-miR-301a-3p, hsa-miR-7844-5p, hsa-miR-5011-3p, hsa-miR-338-3p, hsa-miR-4267, hsa-miR-548aj-5p, hsa-miR-6895-3p, hsa-miR-548av-5p, hsa-let-7a-5p, hsa-miR-124-3p, hsa-miR-4776-5p, hsa-miR-6779-3p, hsa-miR-3972, hsa-miR-6794-3p, hsa-miR-4270, hsa-miR-5190, hsa-miR-509-3-5p, hsa-miR-650, hsa-miR-4513, hsa-miR-4753-3p, hsa-miR-4276, hsa-miR-372-3p, hsa-miR-187-5p, hsa-miR-3689b-5p,
hsa-miR-888-5p, hsa-miR-515-3p, hsa-miR-5007-3p, hsa-miR-181c-3p, hsa-miR-519a-3p, hsa-miR-93-5p, hsa-miR-6790-5p, hsa-miR-548a-3p, hsa-miR-1255a, hsa-miR-329-3p, hsa-miR-25-3p, hsa-miR-541-5p, hsa-miR-1301-5p, hsa-miR-6512-3p, hsa-let-7b-5p, hsa-miR-224-5p, hsa-miR-7162-3p, hsa-miR-577, hsa-miR-92b-3p, hsa-miR-15a-5p, hsa-miR-6838-5p, hsa-miR-519e-3p, hsa-miR-7975, hsa-miR-2113, hsa-miR-3622a-3p,
hsa-miR-8062, hsa-miR-3944-3p, hsa-miR-4710, hsa-miR-548h-3p, hsa-miR-557, hsa-miR-573, hsa-miR-3180-5p, hsa-miR-615-3p, hsa-miR-4743-3p, hsa-miR-548bb-3p, hsa-miR-188-5p, hsa-miR-377-5p, hsa-miR-2467-3p, hsa-miR-4496, hsa-miR-7977, hsa-miR-520a-3p, hsa-miR-4524a-5p

microRNA set: protein O-linked glycosylation (GO:0006493)
